Organism: Mus musculus
Source: singleCellBase
Tissue: Thymus

Markers, PMID 31629685 (1):
- Klrd1 (killer cell lectin-like receptor, subfamily D, member 1)

Cell type: Natural killer (NK) cells, Thymus
Papers: Single-Cell Analysis Reveals Regulatory Gene Expression Dynamics Leading to Lineage Commitment in Early T Cell Development
